Eudyptes chrysocome: curated Gene Ontology annotations
Source: UniProt-GOA
Evidence codes: ISS sequence or structural similarity

mitochondrial inner membrane (cellular component, GO:0005743)
- MT-CYB (Cytochrome b): located in, ISS
